Structure: longitudinal male muscle
Species: Caenorhabditis elegans
Database: WormBase anatomy annotations
Description: specialized muscle type in the posterior of adult male.
Identifier: WBbt:0006909
Parent terms: is a male-specific; is a non-striated muscle; is a muscle of the reproductive system; is a body muscle cell
Child terms with annotated genes: outer logitudinal muscle (1); inner longitudinal muscle (1); caudal longitudinal muscle (1)

Genes expressed here (16):
- ceh-13 (Homeobox protein ceh-13): WBPaper00032330
- smp-1 (Sema domain-containing protein;Semaphorin-1A): WBPaper00005258
- egl-5 (Homeobox protein egl-5): WBPaper00003426
- tni-3 (Troponin I 3): WBPaper00006358
- unc-27 (Troponin I 2): WBPaper00027335
- mab-23 (DM domain-containing protein mab-23): uncertain, WBPaper00005463
- unc-68 (Ryanodine receptor): uncertain, WBPaper00005595
- unc-103 (Cyclic nucleotide-binding domain-containing protein;Potassium voltage-gated channel unc-103): uncertain, WBPaper00027020
- myo-3 (Myosin-3): uncertain, WBPaper00001014
- etr-1 (RRM domain-containing protein): WBPaper00003747
- lin-39 (Homeobox protein lin-39): WBPaper00032330
- lev-11 (Levamisole resistant protein 11;Tropomyosin;Tropomyosin isoforms a/b/d/f;Tropomyosin isoforms c/e): WBPaper00002237
- unc-38 (Acetylcholine receptor subunit alpha-type unc-38): uncertain, WBPaper00029114
- plx-1 (Sema domain-containing protein): WBPaper00013415
- gsa-1 (Guanine nucleotide-binding protein G(s) subunit alpha): WBPaper00002864
- unc-15 (Paramyosin): uncertain, WBPaper00001014

Further genes annotated to more specific terms (1):
unc-45
